# reticular dysgenesis

Organism: Saccharomyces cerevisiae S288C
Source: Alliance of Genome Resources disease annotations
Evidence codes: IEA electronic annotation

A severe combined immunodeficiency that is the most severe form of SCID and has material basis in mutations in the gene encoding mitochondrial adenylate kinase 2. It is characterized by congenital agranulocytosis, lymphopenia, and lymphoid and thymic hypoplasia with absent cellular and humoral immunity functions.

Associated genes (1):
- ADK1 (adenylate kinase ADK1): implicated via orthology, IEA based on AK2 (Hsa)

Identifier: DOID:0060020
Synonyms: aleukocytosis; congenital aleukia; De Vaal disease; DeVaal disease; Hematopoietic Hypoplasia, Generalized; immunoerythromyeloid hypoplasia
Parent terms: is a autosomal recessive disease; is a leukopenia; is a severe combined immunodeficiency
